response to hormone
Macaca mulatta, Gene Ontology annotations

Any process that results in a change in state or activity of a cell or an organism (in terms of movement, secretion, enzyme production, gene expression, etc.) as a result of a hormone stimulus.

Identifier: GO:0009725
Synonyms: response to hormone stimulus
Parent terms: is a response to endogenous stimulus; is a response to chemical
Child terms with annotated genes: response to jasmonic acid (2); cellular response to hormone stimulus (324); response to prostaglandin (20); response to gonadotropin (11); response to peptide hormone (192); response to estrogen (27); response to leptin (14); response to steroid hormone (97); response to parathyroid hormone (2); response to thyroid hormone (9); response to insulin-like growth factor stimulus (1)
Aspect: biological process
Further genes annotated only to more specific terms: 388
Evidence codes: IBA biological aspect of ancestor; IEA electronic annotation

Genes annotated directly: involved in, IBA (9):
TIMP1 POR NCOA4 NOS1 TIMP2 TIMP4 TIMP3 NOS2 NOS3

Genes annotated directly: involved in, IEA (13):
A0A5F7ZAL9, AKT1, FOXC2, FSHR, GCLC, GHSR, HCLS1, NKX2-1, NPR2, RERG, SRF, STEAP2, TSHR
